# YTTRIUM

Organism: Homo sapiens
Source: DSigDB
Evidence: text mining of abstracts

Genes named with it (2):
- CFB (complement factor B): PMID 25014838, 24238800, 23377390, 23992158, 24498966, 24686290
- PR@: PMID 20973503, 24181387, 21330538, 20121148, 22404139, 23616205
